Set: BIN67
Species: Homo sapiens
Database: Harmonizome dataset DepMap CRISPR Gene Dependency
Description: Small Cell Carcinoma of the Ovary cell line (Cancer Dependency Map)
Link: https://depmap.org/portal/cell_line/ACH-001278
Set type: cell line
Association: gene-cell line associations by sensitivity of cell line to gene knockdown
Measurement: relative cell proliferation

Genes (911):
GRM1, SHPRH, HEY1, FXR1, COA1, RALGDS, WT1, VSTM2A, SPAG7, TMEM190, ERBB4, LTC4S, PRR23A, NFIB, SPRED3, CHRNA7, RAPGEF2, PLXNA3, MYO1C, ABCF3, TINAGL1, NBEA, CALCA, LCT, GSN,
FOXL1, SLC9A6, PRR12, CLIP3, ZZEF1, FAM117B, MAML2, MGME1, C20orf144, EPDR1, POFUT1, PCDHA11, WIZ, FEV, NOTCH2, BTG2, PRDM7, CES2, GAD1, CHD7, CCL28, SGK1, FXR2, UNK, INSIG1,
VSTM4, CELF2, RSPRY1, MLH1, SMIM9, ADGRB3, USP35, HRH3, FOXN3, SLC35D1, CACUL1, MAML1, TRIM56, NSUN2, NOTCH3, KBTBD7, ACOT6, AGO3, LILRB2, IFFO1, STX6, GORAB, LUZP2, KCTD19, PARP2,
LYRM7, MAN1A2, ARSA, ING5, SVOPL, TMUB1, COL11A1, ZNF853, TRMU, DMKN, EID3, ZNF446, KLHDC3, PUS1, GLRB, IGF2, WDR19, IFRD2, BCL9L, GNS, PVRIG, CDKN2B, CLTB, DBNDD1, NCSTN,
ZFYVE26, LY6G5C, NAB1, OR4D11, ACBD3, NDUFS6, SOX15, ST3GAL2, PLIN4, FASTKD4, IFIT3, CENPB, MMP17, SCN4B, FRZB, MALSU1, ZNF8, SUV39H1, NFX1, H3C2, PYGO2, ENO3, CHD2, POGLUT1, SOX17,
DIP2A, TOR1A, MUSTN1, MDK, ETFB, G3BP2, GAB2, TMEM63C, PGM2, SYCE1, ZC3H12A, AHRR, ACTC1, NR1D2, NPM3, ARL6IP6, ZNF337, HLA-DMA, HIBADH, PLEKHG5, DNAJC10, FLT3LG, UFSP1, ZMYM3, TRIM40,
TMEM248, TMEM214, CASP9, CKMT2, CPLANE1, HRAS, NSD1, BAIAP2, ANKDD1A, PHF6, ASPRV1, SLC71A2, THAP8, EHMT1, ALCAM, WNT10A, CMKLR2, SMYD4, FAM219A, ST3GAL4, DKK2, LCLAT1, MYL9, CCDC167, RNF43,
CYB5R5, CSTF2, NAIF1, TXNL1, FCN2, CLSTN1, SRRM4, CENPV, NTSR2, C11orf91, PRMT2, SLFN5, RGL2, TMEM119, TEX26, ENTPD8, PHIP, SLC10A4, QTRT1, C3orf18, HOOK3, BAIAP2L1, COA4, SHOX2, RASGRP4,
OLFM3, OSBPL2, GRPEL2, GPR52, RAB40A, CYS1, ALKBH5, CCDC142, DRC4, SLC16A4, PSG2, TAF3, B4GALNT2, OR6T1, IDE, PRKG2, TUSC2, MECR, TGFB1, DIAPH3, PHF19, PCDH8, RELCH, OGFR, PRR3,
KCNAB3, USP20, MEGF8, KHDRBS1, DUSP7, NAV1, PRRC2C, FSTL3, POU5F2, COMMD5, IFNE, GMEB2, MBNL2, FNDC10, IWS1, MAN1B1, NDUFAF6, FN3K, CRELD1, OTUB1, C10orf90, PCDHGC5, HCN2, HLA-DOB, ZP1,
PFKFB3, MRFAP1, UBE2A, EMX1, PRR7, ANGPTL6, SSH2, SLC35D2, C1orf159, CLPSL1, NCLN, TMEM87B, FMO4, UCK2, CLPS, SIVA1, THAP12, RP1, PACRG, KCNH4, LY9, ZNF324B, PDSS2, DACH2, PROM2,
SLC31A2, GALR3, MZF1, PUM1, DNAJC6, DDAH2, TERT, TRAF5, TLK1, GFOD1, ANGEL1, SULT1C3, ZNF589, LYRM2, CABIN1, MAPK6, PNKD, UBA7, SCO2, GDPD5, SIGLEC6, PGBDF, ZNF124, IGF1, AIRE,
SLF2, SLC38A10, NUBPL, PPP1CC, ARL10, NME6, ZNF141, TMEM63A, PSENEN, NUP210, PLA2G6, GAA, SAGE1, RBFOX2, REST, OGA, CLIC6, OR10A5, RNF135, CLEC4G, XAF1, RAB26, PDCD2L, OR6B3, BRICD5,
APBA3, FOXRED1, TMEM143, PODN, UBN2, CTIF, COQ3, THOP1, ARHGAP32, CHRAC1, ATP6V0A2, ROBO3, COQ7, LAMC2, MTERF4, APLP1, CCDC60, USP44, DFFB, COX19, SNTG2, OR5B17, RABL2B, PER3, KCNH8,
CDC42SE2, CDH9, KLHL2, LRRC17, AMDHD2, GATD1, ABTB2, UQCC1, AJM1, PAGR1, C6orf136, MLXIPL, PLEKHM2, MAPK1IP1L, FOXE1, OIT3, PANK3, TARBP1, KCNIP1, HDDC2, MORN3, SPEN, ITM2B, FSCN1, ZNF10,
ZFYVE19, FAM162A, S100A16, RMND5B, PDIA6, LRIG2, RASEF, PIKFYVE, SLC17A1, LGALS12, PSD, EXD1, SRSF4, HES5, GNL1, CPLANE2, TSHZ2, VSNL1, BICD2, UBE2Q1, QRICH1, RTN4IP1, TCEANC, RNFT2, QSOX1,
RDX, CCDC74B, ZCCHC13, UQCC2, HDAC9, NRBP2, NDUFA7, RABEP1, CCNE1, MGAT5, SCG2, DOK3, NHLRC4, ATRX, HMBS, ZNF587, GGACT, CRAT, RHAG, NDUFAF2, ARHGEF38, OR52D1, TNFRSF9, LATS1, SLC29A4,
ADAMTSL5, PRR15L, TK2, SPAG6, GABRR2, ESRRA, PEX5L, ACTR5, TESK2, CHP1, CTSV, ETFA, NKX1-2, COTL1, RAB35, DYNLT4, SLC25A51, SHC1, PSME3, CEP83, PSPC1, UPB1, SLC25A25, TMEM178A, CETN3,
MTG1, HIBCH, FLOT1, ZNF92, HSPB9, WDR93, SCRN1, MTMR2, TRPV2, PRMT7, HSDL1, MOK, ZNF692, ABCC9, SCARF2, HEY2, KRT7, TCTA, IFT88, FKBP7, ZNF777, EZH2, CIMIP2C, GPR137C, MMP3,
MEFV, ZFP69B, RNF112, SZRD1, SLC25A19, DHRS4, RNASEH1, GNG13, ADCY3, GABRA5, NDUFV3, JTB, GTPBP8, COX18, HSD11B2, RDM1, PDZD8, MCAT, C16orf89, ZRANB1, CAMK4, TRIP12, ADNP, RHOBTB2, CPNE6,
GASK1B, ATP2B3, PROC, CLEC4F, BTBD9, ABCC8, GPIHBP1, NUGGC, RBM44, A2M, FAM178B, SLC30A9, CEBPD, ABCC5, METTL13, REG1A, HTR1F, VAT1L, CCNG1, GRSF1, NPEPL1, ZNF229, PARD6G, ELOA, DIDO1,
TBL2, NTAN1, COMT, NDUFA5, PRKCSH, UHRF2, ZBTB2, ATG16L2, MDP1, C7orf33, RBPJ, FUT7, LIG3, PGAM5, H3C7, HELZ, H3C6, KRT28, RNF133, KLRG2, S100A1, DRD3, UQCC3, PDGFA, CCDC9,
PPM1G, SFTPA2, ACTBL2, TMEM35B, CENPF, FABP7, KIF2C, MARVELD2, GALNT6, GJC1, RAB39B, SSR2, CASP1, DMBT1, TLCD1, IL18BP, CSNK1G1, CCDC14, KRTAP5-5, HLA-G, JDP2, DDRGK1, MYL5, TXK, MIB1,
MAP2K3, CA10, FAM120B, EPHA2, CHRNE, SGIP1, HSPB6, NGRN, ACD, HOXD13, HECTD1, UBQLN1, TBC1D23, SLC31A1, AP3B2, IGFBPL1, PEX10, TIMMDC1, HNRNPR, KIF1B, SGCE, MREG, EMSY, HAX1, SMTN,
RHOXF2B, PAXIP1, SMG8, EED, SGTB, ADSS1, NAA40, PRDX1, SFMBT1, WDR88, PET100, KCNJ8, UNC45A, GPRC6A, PLLP, FYCO1, CYP2S1, PCMTD1, NDUFV2, AKIRIN1, NR2C1, SCN4A, MIIP, AMACR, ETFRF1,
POLG2, RAB14, TRAF4, NR0B2, ZNF736, RORB, SCYL2, UBD, GPR63, CATSPERD, EOGT, STK36, SYNGR2, NDUFB2, MMP19, IRF2BP1, SLC25A17, SUB1, SGO2, NDUFA10, FTHL17, BRPF1, FAM47A, HINT2, UBE2E3,
NDUFB5, DLX1, FMC1, PCNT, KDELR3, P2RX3, TMPRSS7, CFHR3, METTL23, LRRC56, PTP4A1, MYO19, PDE12, C1orf50, RNF123, ERBB2, TMEM98, APOA4, GATC, PECR, KANK3, ZDHHC13, ADAM33, ANKRD22, CHCHD3,
TM2D2, HVCN1, ISG20, LACTB, CARMIL2, TEKT2, LRRN4, CFH, LGSN, HDIP1, IFI6, EEF1AKMT4, USF1, TPP1, SCGB3A1, NOA1, GPSM1, PTGES2, GTPBP10, RTKN2, SMIM1, POLG, NDUFAF4, PAG1, GGCT,
BID, AZU1, LIX1, SCAF1, INS, DNAJC30, SLC4A5, IL9R, PPM1D, MRPS17, IL23A, MAPK14, TSNAX, FDX1, DXO, C1QTNF9B, OR2V1, KRTAP10-10, UBAP2L, GIMAP5, SMAD4, NDUFC1, C11orf87, PRIMA1, PCSK1N,
RCN2, OTUD3, OR52N2, TSFM, HSD17B11, SCO1, LRRC3, OR52H1, MIPEP, TMEM91, PIR, UGDH, MAPKAPK5, CISH, EPC1, HNRNPA2B1, ABCC1, GDF15, RFWD3, SLC6A12, HARBI1, ADAMTSL4, MAGEA11, SLC35B4, APOL2,
FAM186A, GOLGA8M, GANAB, FGFR1, AMY2A, TGIF2LX, METRNL, ZNF33B, HOXD12, RPUSD3, SOWAHB, RDH10, TXNDC17, HIGD2A, UBAP2, CAPSL, MRM2, DOCK4, SLC38A2, OXLD1, NFU1, HENMT1, AGRN, BRCA2, WDFY1,
HELZ2, GZMM, TRIT1, CA7, NOL4, NDUFS3, ENDOV, PARN, FLAD1, BAIAP2L2, COL7A1, RUFY3, SPSB2, SND1, LDB1, CORO6, PAK6, ZNF341, IRF5, SSH1, CARS2, NDUFA3, ANKRD29, MICOS13, OR2C3,
ADPRM, TADA1, OR1N1, RING1, VMAC, HES4, WDR83OS, NEK8, ENTR1, YWHAG, HES2, TYW5, LMNB1, CGREF1, LCN10, HJV, C6orf89, COL6A3, NDUFB11, ZNHIT1, IGFBP4, SUPT20H, GRAMD1A, L1CAM, AGO2,
FGF11, PPIP5K2, PMVK, VIPAS39, COL4A6, KDM1A, KIF27, RGL1, GET4, CCDC126, EXOC7, TOX4, SH3RF2, MAIP1, ULK2, MGA, CD7, BPGM, R3HDM2, PCDH11X, MROH6, NIPSNAP3A, SORD, DOCK3, ARTN,
PROX2, LBX1, LCN6, SRGAP3, PHC3, ZYX, CDS2, HYLS1, TAF4, MTERF3, HNRNPDL, HCCS, CD276, ZFX, DOK7, SRD5A3, ACAP2, CRYBB1, OLIG2, LEP, ZC3H7A, UQCR10, RBMS1, GXYLT2, OR6C4,
NUB1, ATN1, H1-4, RALY, ALAS1, PALM3, LRFN4, CSTL1, CNTLN, SLC30A10, NDUFV1, HTRA3, UPF3A, IVNS1ABP, YLPM1, SV2A, CAPG, THOC6, TTC19, BECN1, NSUN5, CRYGC, LGALS7B, HARS2, BTG3,
SCN8A, ZC3H3, TAPT1, HOMER3, IRX6, CLDN23, UNC13D, H3C4, ACAD9, COX11, H4C1
